Organism: Mus musculus
Source: miEAA, GO Annotations indirect mature

microRNAs (33):
- mmu-miR-466i-5p
- mmu-miR-3110-5p
- mmu-miR-466d-5p
- mmu-miR-3473c
- mmu-miR-3087-3p
- mmu-miR-466l-5p
- mmu-miR-3470b
- mmu-miR-129-2-3p
- mmu-miR-3085-3p
- mmu-miR-181a-5p
- mmu-miR-342-3p
- mmu-miR-3064-5p
- mmu-miR-466m-5p
- mmu-miR-377-3p
- mmu-miR-466h-5p
- mmu-miR-17-5p
- mmu-miR-1960
- mmu-miR-466k
- mmu-miR-210-3p
- mmu-miR-190a-5p
- mmu-miR-5125
- mmu-miR-3474
- mmu-miR-669m-5p
- mmu-miR-344g-3p
- mmu-miR-466q
- mmu-miR-466j
- mmu-miR-484
- mmu-miR-669h-3p
- mmu-miR-466n-5p
- mmu-miR-129-1-3p
- mmu-miR-669k-3p
- mmu-miR-207
- mmu-miR-3102-5p

microRNA set: RNA polymerase I general transcription initiation factor activity (GO:0001181)
